Relations of Homo sapiens TAMALIN in MSigDB transcription factor motif sets, through Pathway Commons

TAMALIN has its expression controlled by ATF1; RFX1; RUNX1.